PMC9284426-JCB 202110081 TableS6.xlsx-Sheet2-ABL1 ABL1
Homo sapiens, Enrichr library Rummagene kinases

Study: PMC9284426
Set type: gene sets mined from supplementary tables of open-access papers
Resource: https://rummagene.com/

Genes (370):
TLN2, STARD8, ARHGEF38, DYNLT1, DOCK5, DYNC1LI2, CAV1, ARHGEF7, DOCK4, KIF18B, ABR, MYO10, ARHGEF9, MCF2L, MYO7B, CAPN2, NCK1, KIF19, EZR, MYO1G, CRK, KIF3C, DYNLRB1, ARHGAP17, SIRPB1,
ARHGAP1, SDC4, CKAP5, GIT2, PAFAH1B1, CSK, SRGAP2, ARHGEF17, TSPAN6, SDCBP, VCL, ARHGAP15, PALLD, ACTN1, FGD6, RND1, ARHGAP11A, OCRL, PRKD1, KIF21B, ARHGAP24, ARHGAP19, SOS2, CENPE, DOCK10,
PLEKHG5, DCTN1, DNM1, KIF22, PIK3R2, TSPAN4, ARHGAP22, DOCK9, DNM2, ARHGEF11, ACTN4, KIF9, MYO1B, GRB7, MYO1F, CRKL, ARHGAP27, PPIA, ARHGAP31, GRB2, KIF5B, PARVA, ARHGEF28, DYNC1I1, CLIP2,
KIF2A, KIF5A, KIF14, OBSCN, RDX, PTPN12, MYH1, KIF23, MSN, MYH7, KIFC3, RAC1, STARD9, CLIP1, ARHGEF15, AP1B1, PTPN11, MYO6, YES1, KIF4B, ROCK2, KIF15, SYDE1, KIF3A, FLNA,
ANXA2P2, GMIP, SIRPG, RND2, ITGB3BP, NGEF, RHOG, RHOJ, ARHGAP29, TPM4, PAK1, DOCK1, MYH13, TLN1, MYO1D, DYNLRB2, MCF2, MAPRE2, GAPDH, ARHGAP32, CSRP1, KIF4A, DYNC2H1, MYO1A, ARHGAP28,
PIK3R1, ANXA2, TPM1, ARHGAP20, ARHGDIB, TIAM1, MYH10, SRC, LASP1, RASGRF1, PLEKHG2, ARHGAP35, KALRN, RHOA, TGFB1I1, MYO9B, KIF1B, CFL1, DIAPH1, CBL, DOCK3, TNS1, ARAP1, DYNLL2, MAPRE1,
MYO7A, MAPK3, KIF7, TRIO, APC, MLPH, CANX, MYH7B, PRKCE, FLNC, TUBB, ARHGAP6, TRIP6, MYH3, NUDT16L1, ITGB3, DNMBP, RACGAP1, MYH2, APC2, FLNB, ARHGAP12, ITGB4, KIF18A, RASGRF2,
ARHGEF10L, MYO1C, CD151, VAV3, PFN1, ARHGEF6, PIK3CA, MAPRE3, KIF2C, FARP1, SRGAP3, MAPK8IP1, KIF3B, FAM13B, ARHGAP25, ARHGEF2, PAK4, LIMS2, MYH8, RHOD, TPM3, ASAP1, MYO9A, MYO18A, RNF5,
ITGB5, DLC1, ARAP2, PTPN1, ITSN2, RALBP1, PTPRA, GSN, TUBA1B, GIT1, PTEN, MYO3B, DYNLL1, ARHGAP33, KIF16B, PIP5K1C, KIF26A, MYLK, MYO5C, RHOBTB1, KIFAP3, RHOQ, ARHGAP4, STARD13, MYO5A,
MYH6, FGD4, MYO1E, MYH4, ARHGAP9, LRP1, MYO18B, CAV2, KIF2B, NF2, ARHGEF26, PRKCA, DIAPH2, KIF21A, ITSN1, CLASP2, ARHGDIA, NEXN, ILK, NCK2, PTK2, DYNC2LI1, KIF20B, AKAP13, RHOH,
MYLIP, ARHGDIG, KIF5C, MAPK8IP2, TRPM7, KIF13A, ARHGEF25, RHOV, MAPK1, ITGB6, RHOC, KIF6, ARHGAP26, KIF12, RHOU, FGD1, CD81, RACK1, FGD2, MYO5B, MYH11, ARHGEF12, RAC3, KIF13B, KIFC2,
VASP, SOS1, DYNC1I2, MYH9, MAP3K1, LIMK1, PIK3CB, DYNC1H1, PLEKHG6, CAPN1, ARHGEF1, FERMT2, ARHGAP44, BCAR1, DIAPH3, SORBS1, PPFIA1, DOCK2, FGD3, ARHGAP39, MAPK8IP3, NET1, ROCK1, ARHGEF16, ALS2,
MYO15A, CLASP1, KIF1A, TPM2, KIFC1, SIRPA, PREX1, ARHGAP45, TIAM2, KIF11, EVL, FARP2, DOCK6, SRGAP1, ABL2, RAC2, ARHGEF4, IQGAP1, FYN, CIB1, ECT2, BCR, CALR, DYNLT3, ARHGEF3,
LIMK2, ARF1, ARHGEF5, DYNC1LI1, KIF20A, ARHGAP23, PFN2, RHOF, CHN1, DOCK7, VIM, RHOB, VAV1, ARHGAP10, MACF1, PARVB, PAK2, ARAP3, KIF1C, KIF27, ITGB1, DOCK11, RND3, ARHGAP18, ACTB,
TNS2, PTPRF, PLEKHG4, KIF26B, ZYX, PIK3CG, OPHN1, PXN, FBLIM1, ARHGAP5, ENAH, KIF24, RHOBTB2, MYO3A, SORBS3, CAPNS1, SPATA13, VAV2, ITGB1BP1, KIF17
